# CL-282694

Organism: Homo sapiens
Source: Probes & Drugs

Targets (10):
- DNAB: biochemical pActivity 4.44
- TGR: biochemical pActivity 5.3
- GAA (alpha glucosidase): biochemical pActivity 4.3
- RAD51 (RAD51 recombinase): biochemical pActivity 5.68
- MEN1 (menin 1): biochemical pActivity 4.75
- PHKA2 (phosphorylase kinase regulatory subunit alpha 2): biochemical pActivity 5.65
- CAWG_05553: cellular pActivity 5.69
- FFP: biochemical pActivity 4.3
- KMT2A (lysine methyltransferase 2A): biochemical pActivity 4.75
- RORC (RAR related orphan receptor C): biochemical pActivity 4.9
